Organism: Drosophila melanogaster
Source: Alliance of Genome Resources curated wild-type expression

Genes expressed here (6):
- Pak (p21-activated kinase): (adult stage, immunohistochemistry) PMID:14689489
- Syt1 (Synaptotagmin 1): (adult stage, immunohistochemistry) PMID:14689489
- Sh (Shaker): (adult stage, in situ reporter) PMID:14689489
- Fas2 (Fasciclin 2): (adult stage, immunohistochemistry) PMID:14689489
- Csp (Cysteine string protein): (adult stage, immunohistochemistry) PMID:14689489
- dlg1 (discs large 1): (adult stage, immunohistochemistry) PMID:14689489

Structure: muscle cell of prothoracic sternal anterior rotator muscle 31
Any muscle cell (FBbt:00005074) that is part of some prothoracic sternal anterior rotator muscle 31 (FBbt:00058862).
Identifier: FBbt:00003340
Parent terms: is a muscle cell of anterior rotator muscle; is a prothoracic sternal muscle cell; is a muscle cell of adult prothoracic leg muscle; is a muscle cell of leg muscle of body wall; part of prothoracic sternal anterior rotator muscle 31
